# 3'-5' RNA helicase activity (GO:0034458)

Organism: Caenorhabditis elegans
Source: WormEnrichr library GO Molecular Function AutoRIF
Set type: genes linked to the term through PubMed papers that mention both

Genes (19):
- chk-1 (Serine/threonine-protein kinase chk-1)
- mog-1 (putative pre-mRNA-splicing factor ATP-dependent RNA helicase mog-1)
- pyr-1 (Glutamine-dependent carbamoyl-phosphate synthase)
- rde-4 (DRBM domain-containing protein)
- fog-1 (RRM domain-containing protein)
- fem-3 (Sex-determination protein fem-3)
- dhcr-24 (Delta(24)-sterol reductase;Delta(24)-sterol reductase homolog dhcr-24)
- wrn-1 (ATP-dependent helicase wrn-1)
- cgh-1 (ATP-dependent RNA helicase cgh-1)
- ekl-1 (Tudor domain-containing protein)
- drh-3 (Helicase ATP-binding domain-containing protein)
- ego-1 (RNA-directed RNA polymerase)
- atl-1 (Serine/threonine-protein kinase ATR;non-specific serine/threonine protein kinase)
- laf-1 (ATP-dependent RNA helicase laf-1)
- mel-46 (ATP-dependent RNA helicase;Helicase C-terminal domain-containing protein)
- fog-2 (F-box domain-containing protein)
- rrf-1 (RNA-directed RNA polymerase)
- rcq-5 (ATP-dependent DNA helicase)
- drh-1 (Helicase ATP-binding domain-containing protein;RNA helicase)
